Organism: Macaca mulatta
Source: Gene Ontology annotations
Aspect: molecular function
Evidence codes: IBA biological aspect of ancestor; IEA electronic annotation

Genes annotated directly (1):
- ALAD (aminolevulinate dehydratase): enables, IBA; IEA

GO term: porphobilinogen synthase activity
Catalysis of the reaction: 2 5-aminolevulinate = 2 H2O + H+ + porphobilinogen.
Identifier: GO:0004655
Synonyms: aminolevulinate dehydratase activity; delta-aminolevulinic acid dehydratase activity
Parent terms: is a hydro-lyase activity
